Organism: Drosophila melanogaster
Source: Alliance of Genome Resources disease annotations
Evidence codes: IEA electronic annotation

Associated genes (1):
- RNF220 (ring finger protein 220): implicated, CEC (P{TRiP.HMJ23135}unspecified) PMID:33964137; CEA (P{TRiP.HMJ23135}unspecified) PMID:33964137 | implicated via orthology, IEA based on RNF220 (Hsa)

Disease: hypomyelinating leukodystrophy 23
A hypomyelinating leukodystrophy characterized by ataxia, deafness, liver dysfunction, and dilated cardiomyopathy that has material basis in homozygous mutation in the RNF220 gene on chromosome 1p34. This disease results in death in the first or second decade of life.
Identifier: DOID:0070397
Synonyms: HLD23; Hypomyelinating Leukodystrophy 23 with Ataxia, Deafness, Liver Dysfunction, and Dilated Cardiomyopathy
Parent terms: is a autosomal recessive disease; is a hypomyelinating leukodystrophy
